Organism: Bos taurus
Source: Gene Ontology annotations
Aspect: cellular component
Evidence codes: IEA electronic annotation

Genes annotated directly (1):
- PBRM1 (polybromo 1): part of, IEA

GO term: RSC-type complex
A SWI/SNF-type complex that contains a bromodomain containing-protein, such as yeast Rsc1 or Rsc4 or mammalian PB1/BAF180. The RSC complex is generally recruited to RNA polymerase III promoters and is specifically recruited to RNA polymerase II promoters by transcriptional activators and repressors; it is also involved in non-homologous end joining.
Identifier: GO:0016586
Synonyms: PBAF complex; Polybromo- and BAF containing complex; SWI/SNF complex B
Parent terms: is a SWI/SNF superfamily-type complex
